Organism: Schizosaccharomyces pombe
Source: PomBase single-locus phenotype annotations

Genes whose perturbation gives this phenotype (2):
- fep1 (Fe-sensing transcription factor Fep1): fep1delta (deletion, cell growth assay) PMID:28882432
- ste20 (target of rapamycin complex 2 subunit ste20): ste20-3 (unknown, Not assayed or wild type, cell growth assay) PMID:10467002; ste20delta (deletion, cell growth assay) PMID:10467002

Phenotype: increased cell population growth rate at high pH
A cell population phenotype in which a cell population in the vegetative growth phase of the life cycle grows at a faster rate than normal in a medium with higher than standard pH. Standard S. pombe growth media are approximately pH 5.6.
Identifier: FYPO:0001157
Synonyms: fast cell population growth at high pH; increased cell population growth rate at high pH during vegetative growth
Parent terms: is a increased cell population growth rate
